RAF1 (Raf-1 proto-oncogene, serine/threonine kinase)
Homo sapiens, PTMsigDB

Category: kinase substrate sites curated by PhosphoSitePlus

Substrates and sites (7):
- RAF1 (Raf-1 proto-oncogene, serine/threonine kinase): S621; S359; S259; S338
- KLF10 (KLF transcription factor 10): T93
- EEF1A2 (eukaryotic translation elongation factor 1 alpha 2): S21
- MAP2K1 (mitogen-activated protein kinase kinase 1): S222; S218
- MYC (MYC proto-oncogene, bHLH transcription factor): T8
- PPP1R12A (protein phosphatase 1 regulatory subunit 12A): T696
- BAD (BCL2 associated agonist of cell death): S75; S118; S99
